Phenotype: abnormal tubular endoplasmic reticulum morphology
Species: Schizosaccharomyces pombe
Database: PomBase single-locus phenotype annotations
Description: A physical cellular phenotype observed in the vegetative growth phase of the life cycle in which the size, shape, or structure of the tubular endoplasmic reticulum (ER) is abnormal. The tubular ER is the portion of the ER that consists of tubules having membranes with high curvature in cross-section.
Identifier: FYPO:0006433
Synonyms: abnormal endoplasmic reticulum tubular network morphology; abnormal ER tubular network morphology; abnormal tubular endoplasmic reticulum morphology during vegetative growth; abnormal tubular ER morphology
Parent terms: is a abnormal endoplasmic reticulum morphology

Genes whose perturbation gives this phenotype (1):
- rtn1 (reticulon Rtn1): rtn1delta (deletion, microscopy) PMID:37553386
